Organism: Mus musculus
Source: Gene Ontology annotations
Aspect: cellular component
Evidence codes: IBA biological aspect of ancestor; IEA electronic annotation; ISO sequence orthology; ISS sequence or structural similarity

Genes annotated directly (4):
- Bloc1s1 (biogenesis of lysosomal organelles complex-1, subunit 1): part of, IEA; ISO
- Bloc1s2 (biogenesis of lysosomal organelles complex-1, subunit 2): part of, IBA; IEA; ISO
- Kxd1 (KxDL motif containing 1): part of, IBA; ISO
- Snapin (SNAP-associated protein): part of, IEA; ISO

Genes annotated directly: part of, ISS; IBA; IEA; ISO (4):
Borcs8 Borcs7 Borcs5 Borcs6

GO term: BORC complex
A protein complex that is involved in positioning of the lysosome within the cytoplasm and which is composed of BLOC1S1, BLOC1S2, BORCS5, BORCS6, BORCS7, BORCS8, KXD1 and SNAPIN. The BORC complex recruits ARL8 at the cytosolic face of lysosomes and couples them to microtubule plus-end-directed kinesin motors.
Identifier: GO:0099078
Parent terms: is a intracellular protein-containing complex
